Factor: CCNE1 (cyclin E1)
Species: Homo sapiens
Database: ChIP-Atlas target genes
Method: ChIP-seq peaks within 1 kb of the transcription start site, averaged over public experiments; at most 1,000 genes are listed

Genes ranked by mean peak score (83):
- KMT2A (lysine methyltransferase 2A)
- MTRNR2L2 (MT-RNR2 like 2 (pseudogene))
- MTRNR2L8 (MT-RNR2 like 8 (pseudogene))
- RGPD2 (RANBP2 like and GRIP domain containing 2)
- RGPD1 (RANBP2 like and GRIP domain containing 1)
- MTRNR2L9 (MT-RNR2 like 9 (pseudogene))
- MTRNR2L10 (MT-RNR2 like 10 (pseudogene))
- CYP4F11 (cytochrome P450 family 4 subfamily F member 11)
- GBA1 (glucosylceramidase beta 1)
- EPB41L1 (erythrocyte membrane protein band 4.1 like 1)
- MRPL28 (mitochondrial ribosomal protein L28)
- SNX16 (sorting nexin 16)
- ARAP1 (ArfGAP with RhoGAP domain, ankyrin repeat and PH domain 1)
- COPS7B (COP9 signalosome subunit 7B)
- ADARB1 (adenosine deaminase RNA specific B1)
- B4GALT7 (beta-1,4-galactosyltransferase 7)
- DRAP1 (DR1 associated protein 1)
- C11orf68 (chromosome 11 open reading frame 68)
- TMEM41A (transmembrane protein 41A)
- RBM42 (RNA binding motif protein 42)
- TSN (translin)
- NPAS4 (neuronal PAS domain protein 4)
- MTRNR2L6 (MT-RNR2 like 6 (pseudogene))
- CRBN (cereblon)
- HTR5A (5-hydroxytryptamine receptor 5A)
- PNKD (PNKD metallo-beta-lactamase domain containing)
- SFSWAP (splicing factor SWAP)
- CPSF1 (cleavage and polyadenylation specific factor 1)
- LRP6 (LDL receptor related protein 6)
- DUS2 (dihydrouridine synthase 2)
- DDX28 (DEAD-box helicase 28)
- GSE1 (Gse1 coiled-coil protein)
- CASD1 (CAS1 domain sialic acid O acetyltransferase 1)
- TSR3 (TSR3 ribosome maturation factor)
- SSNA1 (SS nuclear autoantigen 1)
- GNPTG (N-acetylglucosamine-1-phosphate transferase subunit gamma)
- ANAPC2 (anaphase promoting complex subunit 2)
- SLC6A9 (solute carrier family 6 member 9)
- MRM3 (mitochondrial rRNA methyltransferase 3)
- GLOD4 (glyoxalase domain containing 4)
- ATG14 (autophagy related 14)
- OSER1 (oxidative stress responsive serine rich 1)
- SMARCD2 (SWI/SNF related BAF chromatin remodeling complex subunit D2)
- ZNF48 (zinc finger protein 48)
- PRRC2B (proline rich coiled-coil 2B)
- TTI2 (TELO2 interacting protein 2)
- SLC7A6OS (solute carrier family 7 member 6 opposite strand)
- PRMT7 (protein arginine methyltransferase 7)
- TMEM242 (transmembrane protein 242)
- EPHA10 (EPH receptor A10)
- ZNF212 (zinc finger protein 212)
- POC1A (POC1 centriolar protein A)
- PEPD (peptidase D)
- USP3 (ubiquitin specific peptidase 3)
- CLEC9A (C-type lectin domain containing 9A)
- ZNF296 (zinc finger protein 296)
- VPS50 (VPS50 subunit of EARP/GARPII complex)
- HEPACAM2 (HEPACAM family member 2)
- POLR3F (RNA polymerase III subunit F)
- DZANK1 (double zinc ribbon and ankyrin repeat domains 1)
- EEF1A1 (eukaryotic translation elongation factor 1 alpha 1)
- ZNF668 (zinc finger protein 668)
- ZNF646 (zinc finger protein 646)
- L1CAM (L1 cell adhesion molecule)
- NSFL1C (NSFL1 cofactor)
- GATB (glutamyl-tRNA amidotransferase subunit B)
- PIPOX (pipecolic acid and sarcosine oxidase)
- TRIAP1 (TP53 regulated inhibitor of apoptosis 1)
- RANBP3 (RAN binding protein 3)
- MAPKAPK5 (MAPK activated protein kinase 5)
- G6PC3 (glucose-6-phosphatase catalytic subunit 3)
- TAS1R1 (taste 1 receptor member 1)
- NOL9 (nucleolar protein 9)
- WASHC2C (WASH complex subunit 2C)
- RICTOR (RPTOR independent companion of MTOR complex 2)
- STAT3 (signal transducer and activator of transcription 3)
- IQSEC3 (IQ motif and Sec7 domain ArfGEF 3)
- PELP1 (proline, glutamate and leucine rich protein 1)
- GPATCH2L (G-patch domain containing 2 like)
- XTBD1 (XRN2 binding domain containing 1)
- OAZ3 (ornithine decarboxylase antizyme 3)
- MRPL9 (mitochondrial ribosomal protein L9)
- ZDHHC13 (zDHHC palmitoyltransferase 13)
